# NONMMUG021279

Organism: Mus musculus
Source: miEAA, NPInter mature

microRNAs (4):
mmu-miR-135a-5p, mmu-miR-135b-5p, mmu-miR-202-5p, mmu-miR-615-3p
